regulation of myosin II filament organization
Canis lupus familiaris, Gene Ontology annotations

Any process that modulates the frequency, rate or extent of the assembly, arrangement of constituent parts, or disassembly of a bipolar filament composed of myosin II molecules.

Identifier: GO:0043519
Synonyms: regulation of myosin II filament organisation
Parent terms: is a regulation of actin cytoskeleton organization; is a regulation of supramolecular fiber organization
Regulates: regulates myosin II filament organization
Aspect: biological process
Evidence codes: IEA electronic annotation

Genes annotated directly (1):
- DAPK3 (death associated protein kinase 3): involved in, IEA
